microRNA set: respiratory chain complex IV
Species: Homo sapiens
Database: miEAA, miRPathDB GO Cellular component mature

microRNAs (6):
hsa-let-7c-5p, hsa-miR-23b-3p, hsa-miR-744-5p, hsa-miR-186-5p, hsa-miR-26a-5p, hsa-miR-100-5p
